Organism: Drosophila melanogaster
Source: FlyEnrichr library GO Biological Process GeneRIF Predicted zscore
Set type: genes predicted for the term from their co-expression with genes already linked to it

Genes (16):
trr, Sym, mei-41, pds5, Klp61F, Ge-1, Nup154, cnk, Bap170, Spc105R, Dcr-1, feo, pav, Nup214, pcm, BubR1

Gene set: activation of protein kinase activity (GO:0032147)
